GOBP_REGULATION_OF_MONOATOMIC_ANION_TRANSMEMBRANE_TRANSPORT
Mus musculus, MSigDB 2026.2.Mm, GO biological process

regulation of monoatomic anion transmembrane transport

Exact source: GO:1903959

Members (11):
Clcn2 Gopc Grk6 Hk1 Mtor Ptafr Slc26a4 Slc26a6 Slc26a9 Tcaf1 Trpv1
